AT1G36060
Arabidopsis thaliana, AGRIS AtRegNet

Confirmed direct targets, PMID 25533953 (1):
- IRX9 (Nucleotide-diphospho-sugar transferases superfamily protein)
